# mmu-miR-323-5p

Organism: Mus musculus
Source: Enrichr library miRTarBase 2017
Set type: experimentally supported targets of a microRNA
Resource: http://mirtarbase.mbc.nctu.edu.tw/

Genes (28):
Neu3, Clec7a, Rbm41, Dhx37, ZNF317, ZNF444, Paxbp1, Galntl6, Ubxn8, Ankrd28, Syt12, Cybrd1, Smad9, Wipf2, Opcml, Mxi1, Rheb, B4galnt2, Glt8d1, Sco1, Spib, Ube2j2, Gmeb1, Bach2, Dhx33,
Gpx5, Cercam, C21ORF91
